Organism: Arabidopsis thaliana
Source: Gene Ontology annotations
Aspect: molecular function
Evidence codes: IBA biological aspect of ancestor; IDA direct assay; IEA electronic annotation

Genes annotated directly (1):
- DCI1: enables, IDA PMID:16040662; IEA; IBA

GO term: delta(3,5)-delta(2,4)-dienoyl-CoA isomerase activity
Catalysis of the reaction: a (3E,5Z)-dienoyl-CoA = a (2E,4E)-(5,6-saturated)-dienoyl-CoA.
Identifier: GO:0051750
Synonyms: delta(3,5),delta(2,4)-dienoyl-coenzyme A isomerase activity; delta3,5-delta2,4-dienoyl-CoA isomerase activity
Parent terms: is a intramolecular oxidoreductase activity, transposing C=C bonds
